# positive regulation of cardiac vascular smooth muscle cell differentiation

Organism: Rattus norvegicus
Source: Gene Ontology annotations
Aspect: biological process
Evidence codes: IDA direct assay; ISO sequence orthology

Any process that activates or increases the frequency, rate or extent of cardiac vascular smooth muscle cell differentiation.

Genes annotated directly (2):
- Gper1 (G protein-coupled estrogen receptor 1): involved in, ISO
- Mir145 (microRNA 145): involved in, IDA PMID:19542014

Identifier: GO:2000724
Synonyms: positive regulation of heart vascular smooth muscle cell differentiation
Parent terms: is a positive regulation of vascular associated smooth muscle cell differentiation; is a positive regulation of cardiocyte differentiation; is a regulation of cardiac vascular smooth muscle cell differentiation
Regulates: positively regulates cardiac vascular smooth muscle cell differentiation
